Organism: Homo sapiens
Source: Harmonizome dataset DisGeNET Gene-Disease Associations
Set type: disease
Association: gene-disease associations curated from genetic association studies
Measurement: genetic association by data aggregation from genome-wide association and other genetic association studies

Genes (12):
DRD3, SLC19A3, MICU1, PDE8B, PRL, HTR2A, DRD2, XPR1, CYP2D6, PDGFB, SLC20A2, PDGFRB

Gene set: Lenticulostriate Disorders
Link: https://www.disgenet.org/browser/0/1/0/C0750951
